glucoside transmembrane transporter activity (GO:0042947)
Homo sapiens, miEAA, GO Annotations indirect mature

microRNAs (2):
hsa-miR-124-3p, hsa-miR-331-3p
